# PD229539

Organism: Homo sapiens
Source: Probes & Drugs

Targets (6):
- ALDH1A1 (aldehyde dehydrogenase 1 family member A1): biochemical pActivity 4.4
- PTPN11 (protein tyrosine phosphatase non-receptor type 11): biochemical pActivity 5.55
- MAPT (microtubule associated protein tau): biochemical pActivity 5.55
- RORC (RAR related orphan receptor C): biochemical pActivity 4.68
- LMNA (lamin A/C): biochemical pActivity 4.5
- AMPC: biochemical pActivity 6.7
